Set: mmu-miR-1957
Species: Mus musculus
Database: Enrichr library TargetScan microRNA 2017
Set type: predicted targets of a microRNA
Resource: http://www.targetscan.org/

Genes (1420):
Aacs, Aadacl4, Aagab, Abca1, Abca3, Abcc4, Dcc, Abce1, Abhd13, Abhd17b, Abhd5, Abl2, Acbd3, Acer3, Acox1, Acsl4, Acsl5, Acsl6, Acss3, Actg1, Acvr1b, Acvr2b, Acvrl1, Acy1, Adam10,
Adam8, Adamts5, Adamts6, Adarb2, Adcy7, Adgrd1, Adra2b, Aen, Aff1, Aff2, Aff4, Aftph, Aga, Aggf1, Agpat3, Ahr, Aida, Ajap1, Ak2, Ak3, Akain1, Akap11, Akap5, Akna, Akt2,
Aldh3a2, Alkbh3, Alox12, Als2, Amfr, Angpt2, Angptl4, Ankle2, Ankrd10, Ankrd34a, Ano6, Ap3m1, Apbb2, Apc, Apobec4, Apoo, Appl1, Aqp1, AQP10, Aqp4, Aqp7, Arf6, Arhgap18, Arhgap5, Arhgef18,
Arhgef2, Arhgef39, Arhgef40, Arhgef9, Arid2, Arid3b, Arih1, Arl14, Arl15, Arl6, Arl4d, Arl6ip1, Arl8a, Arpin, Arpp21, Arsk, Asb6, Asb9, Ascl1, Asph, Atg9b, Atp11a, Atp2b3, Atp6v1d, Atxn1, Atxn1l,
Atxn7l3b, B3galnt2, B3gnt2, B3gnt7, B4galt5, Bag1, Bag2, Bag4, BAGE2, BAGE3, BAGE4, BAGE5, Bahcc1, Bank1, Baz2a, Bbc3, Bbs4, Bcap29, Bcat1, Bcl2l1, Bcl9l, Bclaf1, Bclaf3, Bcr, Bdnf,
Bloc1s2, Bmp3, Bmp6, Bmp8a, Bmp8b, Bmpr2, Bnc2, Brip1, Brwd1, Brwd3, Bst2, Btg2, C10ORF105, C10ORF111, C11ORF57, C12ORF29, C14ORF2, C14ORF37, C16ORF52, C16ORF71, C16ORF82, C17ORF102, C17ORF75, C1ORF105, C1ORF162,
C1qtnf7, C20ORF202, C2ORF69, C2ORF88, C3ORF22, C3ORF70, C5ORF24, C5ORF64, C6ORF201, C6ORF62, C8ORF74, C9ORF40, Ca13, Ca9, Calcrl, Cald1, Capn1, Capn5, Capstert, Cask, Casp3, Cbll1, Cbx5, Ccbe1, Ccdc120,
Ccdc126, Ccdc50, Ccdc6, Ccdc71l, Ccdc88a, Ccl11, Ccl22, Ccn4, Ccne2, Ccnjl, Ccnq, Cct5, Cd109, Cd151, Cd226, Cd2ap, Cd34, Cd5, Cd59a, Cd80, Cd93, Cd96, Cdc40, Cdk16, Cdk6,
Cdkl2, Cdkn2b, Cdr2l, Cds2, Celf1, Celf2, Celsr1, Cep57, Cep68, Cep85l, CES3, Cggbp1, Cgrrf1, Chchd3, Chd7, Chdh, Chl1, Chrnb2, Chst13, Ciao3, Clca2, Clcn6, Cldn10, Cldn16, Cldn19,
Cldn22, Cldn3, Clec4d, Clec7a, Clint1, Clmp, Clp1, Clspn, Clybl, Cnih3, Cnksr3, Cnot12, Cnot6l, Cnppd1, Cnr1, Cntd1, Cntn3, Cobl, Col14a1, Col19a1, Col4a1, Col4a3, Col4a5, Col6a6, Coro2a,
Cped1, Cpne6, Cps1, Cpsf6, Cpsf7, Creb3l1, Crispld1, Crot, Crppa, Csf1, Csf2rb, Csgalnact2, Csnk1d, Csnk2a1, Cstf2t, Ctnna3, Ctsb, Ctsc, CTSV, Cttnbp2, Ctxn2, Cul3, Cul5, Cx3cl1, Cxadr,
Cxcl2, Cxcl3, Cxcr5, Cyb561a3, Cybb, Cyfip2, Cyp2s1, Cyp4v3, Cyth3, Dapk2, Dbndd2, Dcaf17, Dcakd, Dcstamp, Dcun1d5, Dcx, Ddc, Ddx21, Ddx3x, Dedd, Dennd6a, Desi2, Dgkb, Dgke, Diaph3,
Dido1, Dip2c, Diras2, Dkk3, Dlgap1, Dlgap2, Dmrt1, Dnaaf5, Dnah17, Dnajb14, Dnajc16, Dnali1, Dnm3, Dock11, Dock5, Dpp10, Dpysl3, Dpysl5, Drc2, Dsc2, Dscc1, Dsel, Dsg1a, Dst, Dstyk,
Dtna, Duox2, Dusp16, Dynap, Dync1li2, DYNLT1, E2f3, E2f6, Ece1, Ect2l, Eef2kmt, Eeig1, Efhd2, Efnb3, Egf, Egr2, Ehhadh, Eif4ebp2, Elavl1, Elavl2, Elfn2, Elmo1, Elmod3, Eln, Elovl6,
Emb, Eml6, Emp1, Enkur, Enpep, Enpp1, Enpp4, Enpp6, Entr1, Epb41l2, Epha5, Ephb1, Ephx3, Epm2a, Epm2aip1, Epo, Erbb4, Erc1, Erc2, Erlin2, Ermp1, Erp44, Espnl, Esrp2, Esrrg,
Exoc5, Extl1, Extl2, Extl3, EYS, Fah, Fam110b, Fam124a, Fam131c, FAM133A, Fam167a, Fam3b, Fam43b, Fam53c, Fance, Fat3, Fate1, Fbxo28, Fbxo36, Fbxo4, Fermt1, Fgd4, Fgd6, Fgf2, Fgf5,
Fgf9, Fgr, Flrt3, Flt4, Flvcr1, Fmn2, Fmnl3, Fmr1, Fnbp1l, Fndc8, Foxi1, Foxm1, Foxp1, Foxp2, Frmd4b, Frmd7, Fuca2, FUT6, Fut9, Fyco1, Fzd3, Fzr1, Gab2, Gabpa, Gabre,
Gad2, Gadl1, Ganc, Gata3, Gata5, Gata6, Gatad2b, Gch1, Gcsam, Gdap1, Gdpd4, Gdpd5, Get1, Gfap, Gfpt1, Gfra1, Gfral, Ghrl, Gigyf2, Gimap4, Gjb2, Gk5, Gldn, Glra3, Gls,
Gmfb, Gnal, Gnao1, Gng12, Gng2, Gng4, Golga1, Golm1, Golt1b, Gorasp2, Gpbp1, Gpc1, Gpm6a, Gpr137, Gpr153, Gpr155, Gpr161, Gpr26, Gpr85, Gramd4, Gria3, Grk2, Grm4, Grm5, Grwd1,
Gse1, Gsk3a, Gspt1, Gstm5, Gtf2f2, Gtpbp1, Gucd1, Gucy1a1, Gucy1a2, Gucy1b1, Hapln1, Hapln4, Hdac5, Hdac7, Hdac8, Hebp2, Heg1, Helz, Hemk1, Henmt1, Hephl1, Herc2, Hif3a, Hint3, Hjv,
HLA-DMA, Hmbs, Hmga2, Hmgb1, Hnf1b, Hoxc13, Hoxd11, Hprt1, Hr, Hspa13, Hspa5, Htr1f, Hunk, Ice2, Id4, Ifi44l, Ift57, Igf2bp1, Igfbp5, Ikzf1, Il17ra, Il17rd, Il18bp, Il23a, Il6ra,
Ildr2, Ilk, Inhba, INS, Insl6, Ip6k1, Ipmk, Ipo11, Ipo7, Ippk, Iqch, Iqsec1, Irf6, Irf8, Isca2, Itih5, Itpa, Itpk1, Itsn2, Jade1, Jak1, Jdp2, Kash5, Kat2b, Katnbl1,
Kazn, Kbtbd13, Kbtbd2, Kcnab1, Kcnc1, Kcnh2, Kcnh8, Kcnip3, Kcnj10, Kcnk10, Kcnk7, Kcnma1, Kcnn3, Kcnn4, Kctd12, Kctd4, Kctd5, Kdm7a, Kdr, KIAA0368, KIAA0408, KIAA1211, KIAA1324, KIAA1324L, Kidins220,
Kif1a, Kif1b, Kif1c, Kif24, Kif3c, Kirrel1, Kitl, Klf13, Klf5, Klf6, Klf9, Klhl20, Klhl3, Kpna6, Kpnb1, Kras, Krit1, KRTAP2-2, Ksr1, Ksr2, Ky, L3mbtl1, Lactb, Lamc1, Lamp2,
Lamtor1, Lancl2, Lancl3, Large1, Lck, Nrl, Lcor, Lepr, Letmd1, Lfng, Lgals8, Lgi4, Lgr4, Lhfpl2, Lhfpl3, Lifr, Lig4, Limd1, Lingo2, Lipa, Lipe, Lmod1, Lnpk, Lonrf1, Lonrf2,
Lox, Lpgat1, Lpp, Lrif1, Lrig1, Lrp11, Lrp4, Lrrc19, Lrrc49, Lrrc58, Lrrc8c, Lrrc8e, Lrrtm2, Ltb4r2, Ltbp1, Ltbp2, M6pr, Macf1, Macrod2, Mageh1, Bap1, Magi2, Man1a2, Manba, Maneal,
Map2k7, Map3k13, Map3k5, Map4k4, Map7, Mapk14, Mapk9, Marchf1, Marchf3, Marchf8, Mark4, Mastl, Matcap1, Matr3, Mbd1, Mbnl3, Mcc, Mcf2l, Mctp1, Mdfic, Mdga1, Mecom, Med13, Med13l, Med27,
Mef2a, Megf10, Megf11, Mep1a, Mesd, Met, Metap1, Mettl1, Mettl16, Mex3b, Mfn1, Mgll, Mgmt, Mical3, Mier1, Mier3, Mims1, Mims2, Mkln1, Mlf2, Mmd, Mmp16, Mob1b, Mocs1, Mon2,
Morc1, Mpi, Mppe1, Mprip, Mpz, Mr1, Mrgprx2, Mrpl22, Mrpl48, Mrps6, Mrtfb, Msantd3, Msmp, mt-Tp, Mtch2, Mtcl3, Mtf1, Mtmr2, Mtmr3, Mtnr1b, Mtx3, Muc6, Mxd1, Mybl1, Mycbp,
Mycl, Myh9, Mylk4, Myo10, Myo19, Myo1b, Myo1e, Myo5a, Myot, N4bp1, Naa25, Naa40, Nabp1, Nadk2, Nanos1, Nap1l3, Nap1l5, Nat14, Nat8l, Ncam1, Ncan, Ncapg, Ncmap, Ncoa7, Ncs1,
Ncstn, Ndfip2, Ndp, Ndst3, Ndufb4, Ndufc2, Nebl, Nedd4, Nedd9, Negr1, Nek11, Nell1, Neurl4, Nexmif, Nfam1, Nfat5, Nfatc1, Nfatc2ip, Nfe2l2, Nfix, Nfyb, Nicn1, Nipa1, Nipal3, Nipsnap3b,
Nkd1, Nkx2-9, Nlk, Nlrc5, Nmd3, Nop2, Npm1, Cnp, Npr3, Npy, Nr3c1, Nr4a1, Tec, Nr5a2, Nrg3, Nrip1, Nsd1, Nsg2, Ntn1, Ntrk2, Nucks1, Nudcd3, Nudt10, Nuf2, Nufip2,
Numbl, Nyap2, Oas2, Ocln, Ogn, Onecut2, Opa3, Opcml, Or51e2, Orai2, Ormdl2, Osbpl6, Osbpl8, Osm, Ostm1, Otogl, Otud4, Otx2, P4hb, Pabir3, Pabpc4l, Pafah1b1, Pafah1b2, Pak2, Pakap,
Pank1, Papola, Paqr4, Parva, Pate4, Patl1, Pax8, PBOV1, Pbxip1, Pcbd2, Pcbp2, Pcdh18, Pcdhb13, Pcgf6, Pclo, Pcsk6, Pcyt1b, Pde4d, Pde6d, Pdgfra, Pdgfrb, Pdlim3, Pdlim7, Pdp1, Pdss2,
Pdyn, Pdzrn3, Peli2, Peli3, Pet117, Pex5l, Pfkfb4, Pgm2l1, Pgr, Phc3, Phf12, Phf6, Phip, Phka1, Pi4k2b, Picalm, Pik3c2a, Pik3cg, Pikfyve, Pipox, Pkia, Pknox1, Plac8, Pld2, Plec,
Plekha1, Plekha8, Plekhg5, Plekhh1, Pln, Plpbp, Plxna4, Plxnc1, Pml, Pmm2, Pnkd, Pnma2, Podn, Podxl, Podxl2, Pola1, Pold3, Poldip2, Pomt2, Pou2af1, Pou2f2, Pou3f2, Ppcs, Ppil6, Ppm1b,
Ppm1k, Ppp1r1c, Ppp1r26, Ppp1r3d, Ppp1r9a, Ppp3cb, Ppp3r1, Ppp3r2, Ppp4r3b, Ppp6r3, Prdm8, Prdx5, Prdx6, Prf1, Prkca, Prkcb, Prkce, Prkcq, Prlr, Prnd, Prok1, Prpf40b, Prr11, Prr5l, Prr9,
Prrg1, Prrg4, Prss54, Prune2, Pskh1, Psmc2, Psme3, Ptar1, Ptbp3, Ptger3, Ptgfr, Ptpn2, Ptpn3, Ptprb, Ptprg, Ptprm, Ptprn, Ptprt, Puf60, Purb, Purg, Pus7l, Pusl1, Pxmp4, Qki,
Qrich1, Qtrt2, Rab11a, Rab2a, Rab33a, Rab5b, Rab6b, Rabgap1, Rabl6, Rac1, Rai14, Rala, Ranbp10, Ranbp2, Rap1b, Rapgef2, Rapgef5, Rarb, Rasa1, Rasal2, Rassf10, Rassf2, Rbak, Rbbp4, Rbbp9,
Rbm14, Rbm22, Rbm41, Rbms3, Rc3h1, Rcan3, Rchy1, Rcn2, Rdh12, Rdx, Reps2, Retreg3, Rev3l, Rexo4, Rfk, Rflnb, Rftn2, Rgmb, Rhbdd1, Rhobtb1, Rhou, Ric1, Ric3, Ric8b, Rimbp2,
Rimkla, Rims2, Ripor1, Rlim, Rln1, Rmdn1, Rnf111, Rnf123, Rnf13, Rnf144a, Rnf17, Rnf180, Rnf19a, Robo2, Rpa1, Rpgrip1l, Rpia, Rpl34, Rps24, Rps6ka3, Rps6kl1, Rragd, Rras, Rrp36, Rs1,
Rspo3, Rtl8b, Rundc3b, Runx1t1, Ryk, S1pr3, Sack1h, Sacm1l, Sall2, Sap30l, Sash3, Satb2, Sbf1, Scaf11, Scai, Scly, Scml1, Scn3a, Scn7a, Scn8a, Scrt2, Sdc3, Sdhaf2, Sdhc, Sec22c,
Sec23a, Sec24c, Sel1l, Selenot, Sema3e, Senp8, Septin2, Serbp1, Serpinb8, Sertad3, Sestd1, Sfmbt2, Sfn, Sfpq, Sfrp4, Sgcb, Sgcd, Sgip1, Sgo1, Sgpl1, Sh2d4b, Sh3kbp1, Sh3rf1, Sh3tc2, Shank2,
Shank3, Shisa7, Shisa9, Shisal1, Shroom2, Shroom3, Sike1, Sim1, Sir2l1, Six1, Ski, Slain1, Slamf8, Slc12a5, Slc12a6, Slc12a7, Slc16a1, Slc16a6, Slc1a2, Slc22a23, Slc23a1, Slc24a2, Slc25a23, Slc25a25, Slc25a35,
Slc25a40, Slc25a46, Slc26a7, SLC2A4RG, Slc30a7, Slc30a8, Slc34a2, Slc35a1, Slc35f1, Slc36a1, Slc36a2, Slc36a4, Slc37a2, Slc38a1, Slc38a12, Slc39a1, Slc39a14, Slc39a7, Slc44a5, Slc4a4, Slc5a3, Slc66a3, Slc6a17, Slc6a19, Slc72a1,
Slc7a11, Slc7a6, Slco2a1, Slco3a1, Slpi, Smad2, Smad4, Smad9, Smox, Smpd3, Smyd1, Snca, Sntn, Snw1, Snx30, Sorbs1, Sorbs3, Sorcs1, Sort1, Sp1, Spaca9, Spag9, Spata18, Spata22, Spata6,
Spata9, Spats2l, Spdya, Specc1, Spink5, Spire1, Spock2, Spock3, Spsb4, Sptb, Sptbn1, Srcap, Srgap3, Srsf1, Srsf10, Srxn1, Ss18l1, Ssr1, St3gal1, St6gal1, St8sia4, Stag3, STAG3L4, Stard5, Stat5b,
Stk4, Strn, Stxbp5, Supt16, Susd6, Sv2a, Sv2b, Syncrip, Syndig1, Synj1, Synpo2, Synrg, Syt1, Syt11, Syt5, Syt7, Syt9, Tacc1, Taf1, Taf5l, Taf9b, Tanc2, Taok1, Tbc1d1, Tbc1d24,
Tbc1d30, Tbc1d9, Tbl2, Tbp, Tcaf1, Tceanc2, Tcf4, Tcf7l1, Tcn2, Tead1, Tef, Tenm1, Tenm2, Tent2, Tent5a, Terf2ip, Tfap2b, Tfcp2, Tgfbr1, Tgm4, Thap2, Thbs2, Thrb, Thy1, Tiam1,
Ticrr, Tigit, Timp3, Tirap, Tjp1, Tll2, Tlr8, Tlx1, Tm2d2, Tm9sf4, Tmed5, Tmem106b, Tmem117, Tmem138, Tmem184a, Tmem184c, TMEM189-UBE2V1, Tmem200a, Tmem204, Tmem232, Tmem245, TMEM257, Tmem260, Tmem35b, Tmem63c,
Tmem74, Tmem79, Tmem86b, Tmem91, Tmpo, Tmprss13, Tmprss2, Tmprss6, Tmx3, Tnfaip2, Tnfaip8l2, Tnfrsf11a, Tnfrsf21, Tnfsf15, Tnfsf4, Tnfsf8, Tnik, Tnni1, Tnrc6b, Tomm5, Tor1b, Tox, Lcp1, Tpcn1, Tpd52l1,
Tpi1, Tpk1, Tpm1, Tppp, Tprg1l, Trabd, Traf4, Trak2, Trappc6b, Tril, Trim32, Trim33, Trim54, Trim58, Trim9, Trmt9b, Trpc5, Tsc1, Tshz2, Tspan12, Tssk2, Ttc14, Ttc28, Ttyh1, Ttyh3,
Txndc17, Uaca, Ube2j1, Ube2r2, Ube2v1, Ubl3, Ubl4a, Ubqln4, Ubr1, Ubxn7, Ulk2, Unc5d, Unc80, Uqcrc1, Usp51, Usp54, UTP14C, Vapb, Vat1l, Vcl, Vcpip1, Vdac1, Vegfa, Vezf1, Vezt,
Vipr2, Virma, Vnn1, Vps13a, Vps13b, Vps13c, Vps18, Vps26b, Vps54, Vsig1, Vsig10, Vsir, Vstm4, Vsx2, Vti1a, Washc4, Wdhd1, Wdr33, Wdr36, Wdr4, Wdr45b, Wdr55, Wdr59, Wdr7, Wdr72,
Wdr82, Wipf1, Wnk4, Wnt11, Wnt3a, Wscd1, Xk, Xkr4, Xrn1, Ybey, Yipf6, Ylpm1, Yod1, Ythdf3, Ywhag, Ywhaq, Zbtb10, Zbtb11, Zbtb24, Zbtb4, Zbtb46, Zbtb9, Zc3h11a, Zc3h14, Zcchc2,
Zdhhc15, Zdhhc21, Zdhhc22, Zfand1, Zfand3, Zfp106, Zfp148, Zfp277, Zfp354a, Zfp354c, Zfp36l2, Zfp385c, Zfp62, Zfp639, Zfp652, Zfp704, Zfp710, Zfp770, Zfp800, Zfp827, Zfp90, Zfyve1, Zhx1, Zhx2, Zhx3,
Zic1, Zim2, Zkscan8, Zmym3, Zmym4, ZNF213, ZNF275, ZNF398, ZNF567, ZNF605, Zpr1, Zscan12, Zscan18, Zscan29, Zswim4, Zswim6, Zxdb, Zxdc, Zzz3
